EIF3J (Homo sapiens): relations recorded in MSigDB transcription factor motif sets

EIF3J has its expression controlled by BACH1; BACH2; CBFA2T2; CBFA2T3; FOXF2; JUN; MYC; MYCN; POU2F1; RUNX1; SMAD3.